positive regulation of deoxyribonuclease activity
Danio rerio, ZFIN single-gene phenotypes, by affected structure or process

Any process that activates or increases the frequency, rate or extent of deoxyribonuclease activity, the hydrolysis of ester linkages within deoxyribonucleic acid.

Identifier: GO:0032077
Synonyms: up regulation of deoxyribonuclease activity; up-regulation of deoxyribonuclease activity; upregulation of deoxyribonuclease activity
Parent terms: is a positive regulation of catalytic activity; is a positive regulation of DNA metabolic process
Aspect: biological process

Genes whose perturbation gives this phenotype (1):
- hsf4 (heat shock transcription factor 4): (decreased process quality) WT + MO1-hsf4 ZDB-PUB-130405-21
